Gene list: EW1
Species: Homo sapiens
Database: Harmonizome dataset DepMap CRISPR Gene Dependency
Description: Ewing Sarcoma cell line (Cancer Dependency Map)
Link: https://depmap.org/portal/cell_line/ACH-002110
Set type: cell line
Association: gene-cell line associations by sensitivity of cell line to gene knockdown
Measurement: relative cell proliferation

Genes (615):
RUBCNL, GUCA1C, GNAT3, GABRG2, MAPK10, RAB41, MBOAT1, TTLL6, RBP2, KIF3A, XKR3, SELL, FAM133A, SYTL2, RNASE8, ACP4, CCDC89, DEFB126, SPINT3, PALS2, TRIM59, MAPDA, MC3R, MRO, TMCO2,
ADAMTS18, CDH11, HAS2, ALDH3A2, CFAP69, ZC3H11D, MS4A13, FHL3, WASL, LIN7A, EPB41L4B, KRT13, HYKK, PI15, OSMR, RBM11, ABRACL, CCDC83, PLD5, ZNF423, ARB2A, CEP63, DNASE2B, TMEM126B, PRELID2,
EVI2A, NOX5, IFT57, IFNA8, DEFB128, PCSK5, PCMTD1, SLC45A2, GPR152, EFNB2, CNKSR2, PRUNE2, MAOB, FCER1A, TNMD, ANTXR2, CCDC81, TCEAL1, PRSS23, ZNF728, BRINP3, OMD, MS4A7, GCSAML, SEL1L2,
RO60, PARP11, SMOX, FYB2, CEP162, SLAMF1, PLA1A, C4BPB, GPR21, SLC38A11, MLYCD, SCD5, WFDC9, NETO2, MKLN1, ACSM2A, MYCBP, SLFN13, KCNIP2, CD84, ARL3, NAP1L4, FLI1, TMEM126A, C1orf185,
PPP1R18, PTPRK, ATG4C, HSF2, DACT1, FAM219B, PIAS3, KBTBD12, CCDC102B, CCL18, PLAC8L1, MAGI3, C22orf31, SUB1, DPP8, CD1C, DUOX1, TSEN15, THAP2, STK38L, RHO, PEMT, PPOX, KIAA0753, SENP1,
ABITRAM, RASSF3, SH2D4A, HOOK1, CD58, BEX3, GDPD2, AP4B1, ANKRD34B, IFT81, CSTPP1, TMEM212, NIPSNAP2, ABCC9, CREBZF, CABYR, RTL8B, CALM2, CCDC88A, ATP2C1, TRIM8, RGL1, BBOX1, CSNK1G2, ZNF823,
FKBP14, C16orf90, NKAIN2, IQCB1, EFCAB3, RGS7BP, RAB8A, SMIM29, LIG3, PCDHA13, BSG, CSTA, ELAVL2, PCDHA8, CCDC62, UNC13D, TMPRSS3, C1orf21, AUTS2, GAL, HEATR6, CNPY2, ZNF267, CGAS, BLTP3B,
FMO2, SLC35D1, ATP2C2, NTS, ZNF426, B4GALT5, SMYD4, CRISPLD1, CD55, ZSCAN5A, SCGB2A1, HS3ST3A1, RIC3, CENPO, MYF5, PAK5, TACO1, BAIAP2L1, RBFOX3, LUC7L, ZDHHC4, MORC3, SORBS1, TTC19, PPP3CB,
CYTH1, PRDM9, CTSG, PRKG1, NHLRC3, CFAP251, LBHD1, ACKR4, PARP9, DNAJC2, MTRF1, DRGX, PUS1, IL7R, STYX, KBTBD2, SLC38A6, GPR32, PITPNC1, SLC22A9, PAQR7, EYA1, TMEM132B, UROS, GK2,
C1orf146, FBXO47, TMEM244, KRT37, CEP57L1, NWD2, PCDHA2, TDO2, NSUN6, TANC2, HIVEP3, NBN, PCDHB16, CHRNB4, CCDC190, TMEM87A, KCNN2, C14orf119, CDS1, SLC7A13, AADAT, VNN1, GFM2, FCHSD2, USP14,
VPS50, PSEN1, MAP2K4, NEMP2, KIF15, AP1S2, ATP5MJ, ATAD3A, SELENOK, MXD4, CPD, DPP4, VGLL2, ARF3, ARHGAP15, RCN2, CYP2R1, ANP32D, ZNF737, LCE6A, EIF4EBP2, APOBEC4, ADAM2, WDPCP, GRINA,
ZPBP2, BLCAP, ACTL7A, CXorf38, ENPP1, RGS13, GAB4, MRPS18C, CMTM6, NRAS, HDGFL3, NEK11, GCNT4, CAMK1, SLC16A1, ARMC1, KLRF1, CRY1, ZNF230, SERP1, CDADC1, MAJIN, SUGCT, HERC1, EVI5L,
FAM20C, ZNF639, MBD6, ADGRE5, TFDP3, EPS15L1, ELOVL2, DYTN, S100A2, CRACR2B, MAPKAPK5, SLC25A51, IDUA, KGD4, RUFY2, FMN1, MAPK8IP1, MRPS33, CMC1, CEP152, IMMP2L, PCDHGB1, IL3, RAD18, ASH2L,
KCNH3, MRPL22, CSMD3, PKN1, AMTN, FURIN, AMER3, DLGAP5, ZNF205, NARS2, AHSA1, MRPL11, TNNI3, INSL5, SMURF2, RWDD1, FCRL4, CCL1, ZBED8L, LARP7, PACS1, ACER2, CEP83, STT3A, CEP95,
SYCE1L, GIP, TEP1, MBNL2, IQUB, LIG1, RRH, FUNDC1, CCDC134, WDR59, UCHL1, DMC1, GLYATL2, ZFAND2B, ANTXR1, CDO1, IL15RA, ZNF93, DOCK7, LRRC39, MRRF, GFUS, HMGN5, PHYHIPL, SHC3,
OSTF1, PCYOX1L, SLC35B4, C4orf36, APPL1, CUTC, SREK1, MCOLN3, LAMB4, CYP3A43, MMAA, GPSM3, PPM1K, CCDC148, RHBDF2, NPHS2, GLMN, MAGEA1, TEX2, AFF1, MRPL51, NPY1R, DAZL, CBX3, NIPAL2,
OCIAD1, VAMP4, PRDX3, NGRN, SEC14L2, FRMD5, ST8SIA5, VGLL3, GCG, CD86, NDUFA3, GHITM, C8orf88, TRMT1L, LENEP, TTC14, FAM181A, IGF1R, TANK, SLCO2B1, MRM3, VAMP7, PAIP2, PLOD2, BAG4,
TIGD6, SPTBN2, CD200R1, PPP1R3A, XAGE5, ARPC2, ADAM15, SAFB, CNTNAP3B, TRMT6, MRPL44, DHX30, MIMS1, ATP7A, POLG, CASP7, MIIP, CPOX, LAGE3, NFE2L1, POGLUT2, TOMM70, SIKE1, APOL6, XRRA1,
CDC20B, POLG2, AKR1B10, SLC35A1, CNBP, BIVM, TMC8, TESC, IRS2, LRRC46, PACSIN3, FAM53C, NT5M, MAPK1IP1L, TRUB2, MYH2, UGP2, SERINC4, ZNF25, FOXO4, CEP295, SPMIP3, CEP135, PREX1, DIPK2B,
BRD3, RNASE12, MALSU1, ZNF710, CDIN1, PCDHGB2, CPNE8, HOXD9, CTH, RAD51B, BTBD16, C1orf226, ZNF19, TLR7, TMEM41B, TUFM, ATP5PO, GATB, ATXN2, ACOX2, KCNA10, RALBP1, ATP1B1, RABL3, RFPL2,
HOXC6, IFNA10, ZNF850, UGT2B15, CDK14, CCDC92, LYPD4, C21orf91, GSTM2, PIM3, YLPM1, ILDR1, PTDSS1, ZNF77, DPP7, TRMT61A, FAS, CELF5, ERLN, CLDN10, DXO, VCAN, SERTAD4, HDAC6, MRPL40,
SLC7A1, TEFM, CTSK, ZNF503, DEFB112, MRPL48, PEX11B, CRIPT, TCEAL5, GPR171, STRN, HACD2, HSPBAP1, RAG2, PQBP1, AQP5, CCNF, ADAT2, RSPO4, SACS, P3H1, MYO1D, TM4SF20, BECN1, WDR4,
SEC11A, SLC22A15, METTL23, CCNC, ACOXL, AMPD1, DOLK, SPIN4, NDUFB5, LRP2BP, ABCA4, RPIA, POT1, SPOP, SHANK1, COX10, UQCC4, TEF, ALDH1A2, LRRC30, SLC25A26, SPANXN2, USH2A, MRPL47, FAM20B,
DZIP3, YIPF4, VEZT, ALG6, TTC31, NSMCE4A, SEBOX, TRIM35, SLC25A31, INHBB, STN1, NRAP, WWP1, MMAB, RSAD2, SRR, MMD, DARS2, ABRAXAS1, ARHGAP24, C9orf72, PPP1R27, FOXN1, CENPP, CAPSL,
BDNF, HNRNPLL, C1orf50, TGM4, MS4A10, NAB1, ADGRE1, CUTA, VAMP8, COL1A2, MTHFD1, ARF1, FBXO44, PINX1, COA4
